Organism: Xenopus tropicalis
Source: Gene Ontology annotations
Aspect: molecular function
Evidence codes: IBA biological aspect of ancestor; IEA electronic annotation

Genes annotated directly (4):
- inpp5a (inositol polyphosphate-5-phosphatase A): enables, IEA; IBA
- inppl1a (inositol polyphosphate phosphatase-like 1a): enables, IBA
- inppl1b (inositol polyphosphate phosphatase-like 1B): enables, IBA
- inpp5a.2 (inositol polyphosphate-5-phosphatase, 40kDa, gene 2): enables, IEA; IBA

Genes annotated directly: enables, IEA (8):
ocrl, inpp5e, LOC101731958, inpp5j, LOC101735025, LOC101734627, LOC101734556, LOC116409534

Further genes annotated to more specific terms (3):
- inpp5b (inositol polyphosphate-5-phosphatase B)
- synj1 (synaptojanin 1)
- synj2 (synaptojanin 2)

GO term: inositol-polyphosphate 5-phosphatase activity
Catalysis of the reactions: D-myo-inositol 1,4,5-trisphosphate + H2O = myo-inositol 1,4-bisphosphate + phosphate, and 1D-myo-inositol 1,3,4,5-tetrakisphosphate + H2O = 1D-myo-inositol 1,3,4-trisphosphate + phosphate.
Identifier: GO:0004445
Parent terms: is a inositol trisphosphate phosphatase activity
Child terms with annotated genes: inositol-1,4,5-trisphosphate 5-phosphatase activity (3)
